decreased susceptibility to autoimmune hemolytic anemia
Mus musculus, Mouse Genome Informatics, Mammalian Phenotype annotations of single-gene genotypes

reduced likelihood that an organism will develop an abnormality of the immune system that destroys red blood cells (hemolysis) prematurely

Identifier: MP:0004828
Synonyms: decreased susceptibility to autoimmune haemolytic anaemia; decreased susceptibility to autoimmune hemolytic anaemia; decreased susceptibility to idiopathic autoimmune hemolytic anaemia (AIHA); decreased susceptibility to idiopathic autoimmune hemolytic anemia (AIHA); decreased susceptibility to immune mediated hemolytic anaemia (IMHA); decreased susceptibility to immune mediated hemolytic anemia (IMHA)
Parent terms: is a hemolytic anemia; is a decreased susceptibility to autoimmune disorder

Genes whose perturbation gives this phenotype (4):
- C3 (complement component 3): C3<tm1Crr>/C3<tm1Crr> PMID:17317854
- Fcer1g (Fc receptor, IgE, high affinity I, gamma polypeptide): Fcer1g<tm1Tks>/Fcer1g<tm1Tks> PMID:17317854
- Fcgr1 (Fc receptor, IgG, high affinity I): Fcgr1<tm1Jsv>/Fcgr1<tm1Jsv> PMID:11911824
- Fcgr3 (Fc receptor, IgG, low affinity III): Fcgr3<tm1Jsv>/Fcgr3<tm1Jsv> PMID:11911824
